Organism: Homo sapiens
Source: Harmonizome dataset LINCS KinomeScan Kinase Inhibitor Targets
Set type: small molecule
Association: kinase-small molecule associations by percent inhibition of kinase by small molecule
Measurement: chemical bioactivity

Genes (60):
- BMPR2 (bone morphogenetic protein receptor type 2)
- CDKL3 (cyclin dependent kinase like 3)
- CSF1R (colony stimulating factor 1 receptor)
- NEK6 (NIMA related kinase 6)
- BMPR1B (bone morphogenetic protein receptor type 1B)
- CSNK2A1 (casein kinase 2 alpha 1)
- HIPK1 (homeodomain interacting protein kinase 1)
- NEK5 (NIMA related kinase 5)
- HIPK2 (homeodomain interacting protein kinase 2)
- CDK7 (cyclin dependent kinase 7)
- TAOK3 (TAO kinase 3)
- MAP4K2 (mitogen-activated protein kinase kinase kinase kinase 2)
- TAOK1 (TAO kinase 1)
- CDKL2 (cyclin dependent kinase like 2)
- FLT3 (fms related receptor tyrosine kinase 3)
- STK17A (serine/threonine kinase 17a)
- NEK7 (NIMA related kinase 7)
- CSNK2A2 (casein kinase 2 alpha 2)
- EPHB6 (EPH receptor B6)
- BMP2K (BMP2 inducible kinase)
- DYRK1B (dual specificity tyrosine phosphorylation regulated kinase 1B)
- CILK1 (ciliogenesis associated kinase 1)
- CLK1 (CDC like kinase 1)
- MKNK2 (MAPK interacting serine/threonine kinase 2)
- CSNK1D (casein kinase 1 delta)
- CAMKK2 (calcium/calmodulin dependent protein kinase kinase 2)
- STK16 (serine/threonine kinase 16)
- RIOK2 (RIO kinase 2)
- CDKL5 (cyclin dependent kinase like 5)
- NEK9 (NIMA related kinase 9)
- RIPK4 (receptor interacting serine/threonine kinase 4)
- AURKC (aurora kinase C)
- GSK3A (glycogen synthase kinase 3 alpha)
- CSNK1E (casein kinase 1 epsilon)
- PIP5K1A (phosphatidylinositol-4-phosphate 5-kinase type 1 alpha)
- CLK2 (CDC like kinase 2)
- MAPK15 (mitogen-activated protein kinase 15)
- ACVR1 (activin A receptor type 1)
- CIT (citron rho-interacting serine/threonine kinase)
- PLK3 (polo like kinase 3)
- ANKK1 (ankyrin repeat and kinase domain containing 1)
- AAK1 (AP2 associated kinase 1)
- DYRK2 (dual specificity tyrosine phosphorylation regulated kinase 2)
- GAK (cyclin G associated kinase)
- IRAK3 (interleukin 1 receptor associated kinase 3)
- CLK4 (CDC like kinase 4)
- MAP4K4 (mitogen-activated protein kinase kinase kinase kinase 4)
- TNIK (TRAF2 and NCK interacting kinase)
- GSK3B (glycogen synthase kinase 3 beta)
- HIPK4 (homeodomain interacting protein kinase 4)
- TBK1 (TANK binding kinase 1)
- STK17B (serine/threonine kinase 17b)
- PIP4K2B (phosphatidylinositol-5-phosphate 4-kinase type 2 beta)
- CLK3 (CDC like kinase 3)
- RIOK3 (RIO kinase 3)
- MINK1 (misshapen like kinase 1)
- RIPK1 (receptor interacting serine/threonine kinase 1)
- NTRK1 (neurotrophic receptor tyrosine kinase 1)
- TAOK2 (TAO kinase 2)
- NUAK2 (NUAK family kinase 2)

Set: THZ-2-98-01
